Relations of Homo sapiens MFN1 in curated interaction databases, through Pathway Commons

MFN1 interacts with AKAP1 (BioGRID) [PMID 34079125]; ANLN (BioGRID) [PMID 31586073]; BAK1 (IntAct/DIP/HPRD) [PMID 17606912, 19168699]; BCL2L1 (IntAct) [PMID 19168699]; CCNB1 (BioGRID) [PMID 23253261]; EDEM1 (BioGRID) [PMID 32423001]; EP300 (BioGRID) [PMID 33742100]; ESR2 (BioGRID) [PMID 29509190]; FAF2 (IntAct/BioGRID) [PMID 26186194, 28514442, 33961781]; FLNC (IntAct/BioGRID) [PMID 28514442]; FUNDC2 (BioGRID) [PMID 33961781]; GPR17 (BioGRID) [PMID 33961781]; HCST (BioGRID) [PMID 33961781]; ILF2 (BioGRID) [PMID 22939629]; KAT5 (BioGRID) [PMID 28669827]; KIF14 (BioGRID) [PMID 31586073]; LRRK2 (BioGRID) [PMID 24282027]; MAGEA8 (BioGRID) [PMID 33961781]; MARCHF5 (BioGRID) [PMID 20103533, 23253261, 24722297, 34964862]; MAVS (IntAct/BioGRID) [PMID 20019757, 20661427]; MFN2 (IntAct/DIP/BioGRID) [PMID 17606912, 19052620, 27713096, 28514442, 33961781, 35271311]; MGRN1 (BioGRID) [PMID 27713096]; MIEF1 (BioGRID) [PMID 30894073]; MOB3C (BioGRID) [PMID 37536630]; MTCH1 (BioGRID) [PMID 32877691].
MFN1 interacts with NAXE (BioGRID) [PMID 33356389]; NEK4 (IntAct/BioGRID) [PMID 25798074]; NPTN (BioGRID) [PMID 33961781]; NTRK1 (BioGRID) [PMID 25921289]; PLEKHA4 (BioGRID) [PMID 31091453]; PLK2 (IntAct/BioGRID) [PMID 26496610]; PPP4R1L (BioGRID) [PMID 33961781]; PRKN (BioGRID) [PMID 21615408, 23060438, 23503661, 24751536, 29676259, 32246052 and 1 more]; PSMC6 (BioGRID) [PMID 35271311]; RNF4 (BioGRID) [PMID 29180619]; SAMM50 (BioGRID) [PMID 29874585]; SIRT1 (BioGRID) [PMID 28669827]; SLC25A38 (BioGRID) [PMID 26813789]; SLC25A46 (BioGRID) [PMID 28057766, 32877691]; SYAP1 (BioGRID) [PMID 35271311]; TLR4 (BioGRID) [PMID 32802180]; TMBIM4 (IntAct) [PMID 17353931]; TOMM22 (IntAct/BioGRID) [PMID 28514442, 33961781]; TRAF3 (BioGRID) [PMID 32802180]; TRIM67 (BioGRID) [PMID 36215168]; TSC22D1 (IntAct) [PMID 17353931].